microRNA set: GO0019563 glycerol catabolic process
Species: Homo sapiens
Database: miEAA, miRWalk GO mature

microRNAs (9):
- hsa-miR-30a-5p
- hsa-miR-21-5p
- hsa-miR-132-3p
- hsa-miR-1-3p
- hsa-miR-10b-5p
- hsa-miR-335-5p
- hsa-miR-340-5p
- hsa-miR-124-3p
- hsa-miR-877-3p
